angiotensin-activated signaling pathway
Drosophila melanogaster, Gene Ontology annotations

A G protein-coupled receptor signaling pathway initiated by angiotensin II binding to its receptor on the surface of a target cell, and ending with the regulation of a downstream cellular process, e.g. transcription.

Identifier: GO:0038166
Synonyms: angiotensin II-mediated signaling pathway; angiotensin receptor signaling pathway
Parent terms: is a G protein-coupled receptor signaling pathway; part of cellular response to angiotensin
Aspect: biological process
Evidence codes: IEA electronic annotation

Genes annotated directly (1):
- CG32638 (uncharacterized protein): involved in, IEA
